# portions

Organism: Homo sapiens
Source: Harmonizome dataset GeneRIF Biological Term Annotations
Set type: biological term
Association: gene-biological term associations from literature-supported statements describing functions of genes
Measurement: association by literature curation

Genes (34):
ABCB1 ABCD3 ADRB2 ANO1 ARVCF CACNA1H CCL5 CFTR CGB5 CLPX COMT DCC DKK1 F13A1 F2R FGB GP1BA GSK3B JUN LRP5 LRP6 MTOR NFKB1 OPA1 OXTR
PCOLCE POMC PRPF8 SERPIND1 SUZ12 THBS2 THBS4 TRAF2 TRAF3
